D(WBbt:0004873)
Caenorhabditis elegans, WormEnrichr library Anatomic Associations WormBase 2018

Set type: genes associated with an anatomical structure

Genes (13):
fkh-2, gpa-16, inx-3, mes-3, mrg-1, plp-1, scc-1, sdz-33, sdz-36, sdz-4, spn-4, sun-1, unc-40
